Organism: Xenopus tropicalis
Source: Gene Ontology annotations
Aspect: molecular function
Evidence codes: IBA biological aspect of ancestor

Genes annotated directly (1):
- ebp: enables, IBA

GO term: steroid Delta-isomerase activity
Catalysis of the reaction: a 3-oxo-delta(5)-steroid = a 3-oxo-delta(4)-steroid.
Identifier: GO:0004769
Synonyms: steroid D-isomerase activity
Parent terms: is a intramolecular oxidoreductase activity, transposing C=C bonds
